Organism: Mus musculus
Source: Mouse Genome Informatics, Mammalian Phenotype annotations of single-gene genotypes

Genes whose perturbation gives this phenotype (7):
- Cfh (complement component factor h): Cfh<tm1.1Song>/Cfh<tm1.1Song> PMID:28057640
- Apoe (apolipoprotein E): Apoe<tm1Unc>/Apoe<tm1Unc> PMID:12177238
- Pdgfrb (platelet derived growth factor receptor, beta polypeptide): Pdgfrb<tm5Sor>/Pdgfrb<tm5Sor> PMID:11239463
- Tusc2 (tumor suppressor 2, mitochondrial calcium regulator): Tusc2<tm1Avi>/Tusc2<tm1Avi> PMID:17318811; Tusc2<tm1Avi>/Tusc2<+> PMID:17318811; Tusc2<tm1Avi>/Tusc2<tm1Avi> PMID:28351997
- Golm1 (golgi membrane protein 1): Golm1<Gt(KST273)Byg>/Golm1<Gt(KST273)Byg> PMID:18830387
- urehr1: urehr1/urehr1 PMID:17264314
- Nos3 (nitric oxide synthase 3, endothelial cell): Nos3<tm1Unc>/Nos3<tm1Unc> PMID:19036847

Phenotype: abnormal glomerular capillary thrombosis
any anomaly in the formation or presence of one or more thrombi within the renal glomerular capillaries
Identifier: MP:0011508
Parent terms: is a abnormal kidney thrombosis
